Highly expressed in Thymocyte CD4 CD8
Homo sapiens, miEAA, Cellular miRNAome Highly expressed mature

microRNAs (10):
- hsa-miR-16-5p
- hsa-miR-92a-3p
- hsa-let-7f-5p
- hsa-miR-128-3p
- hsa-miR-181a-5p
- hsa-miR-191-5p
- hsa-miR-181b-5p
- hsa-miR-142-5p
- hsa-miR-26a-5p
- hsa-let-7a-5p
